Organism: Danio rerio
Source: Gene Ontology annotations
Aspect: molecular function
Evidence codes: IBA biological aspect of ancestor

Genes annotated directly (1):
- crhr1: enables, IBA

GO term: corticotropin-releasing hormone binding
Binding to corticotropin-releasing hormone, a polypeptide hormone involved in the stress response. It is released by the hypothalamus and stimulates the release of corticotropin by the anterior pituitary gland.
Identifier: GO:0051424
Synonyms: corticoliberin binding; corticotropin-releasing factor binding; CRF binding; CRH binding
Parent terms: is a peptide hormone binding
